Organism: Homo sapiens
Source: miEAA, NPInter mature

microRNAs (5):
- hsa-miR-941
- hsa-miR-1278
- hsa-miR-361-3p
- hsa-miR-1229-3p
- hsa-miR-1266-5p

microRNA set: LRTOMT
